Organism: Danio rerio
Source: Gene Ontology annotations
Aspect: molecular function
Evidence codes: IBA biological aspect of ancestor; ISS sequence or structural similarity

Genes annotated directly (1):
- adgrv1 (adhesion G protein-coupled receptor V1): enables, ISS; IBA

GO term: adenylate cyclase inhibitor activity
Binds to and decreases the activity of adenylate cyclase.
Identifier: GO:0010855
Parent terms: is a cyclase inhibitor activity; is a adenylate cyclase regulator activity
